kinetochore
Rattus norvegicus, Gene Ontology annotations

A multisubunit complex that is located at the centromeric region of DNA and provides an attachment point for the spindle microtubules.

Identifier: GO:0000776
Synonyms: condensed chromosome kinetochore; condensed nuclear chromosome kinetochore
Parent terms: is a intracellular membraneless organelle; is a supramolecular complex; part of condensed chromosome, centromeric region
Child terms with annotated genes: inner kinetochore (16); outer kinetochore (23); RZZ complex (3)
Aspect: cellular component
Evidence codes: IBA biological aspect of ancestor; IDA direct assay; IEA electronic annotation; ISO sequence orthology; ISS sequence or structural similarity

Genes annotated directly (19):
- Aurkb (aurora kinase B): is active in, ISS; IBA; ISO | located in, ISO | part of, IEA
- Cenpo (centromere protein O): located in, IEA
- Clasp1 (cytoplasmic linker associated protein 1): located in, IDA PMID:28351621; ISO
- Clasp2 (cytoplasmic linker associated protein 2): colocalizes with, ISS | is active in, IBA | located in, ISO
- Dctn2 (dynactin subunit 2): located in, IDA PMID:8647893; ISO
- Dctn4 (dynactin subunit 4): located in, IDA PMID:10607597
- Dync1li1 (dynein cytoplasmic 1 light intermediate chain 1): is active in, IBA | located in, IDA PMID:21169557; ISS; ISO
- Dync1li2 (dynein, cytoplasmic 1 light intermediate chain 2): is active in, IBA | located in, IDA PMID:21169557
- Dynlt3 (dynein light chain Tctex-type 3): colocalizes with, IEA | located in, IDA PMID:17289665; ISO
- Gtf2b (general transcription factor IIB): is active in, IEA; ISO
- Knstrn (kinetochore-localized astrin/SPAG5 binding protein): is active in, IBA | located in, IEA; ISS; ISO
- Mad1l1 (mitotic arrest deficient 1 like 1): colocalizes with, IEA | located in, IEA; ISO
- Ndc80 (NDC80 kinetochore complex component): is active in, ISO | located in, IEA; ISO
- Nup107 (nucleoporin 107): colocalizes with, ISS | located in, ISO
- Nup133 (nucleoporin 133): colocalizes with, IEA | located in, ISO
- Nup98 (nucleoporin 98 and 96 precursor): colocalizes with, IEA | located in, ISO
- Seh1l (SEH1-like nucleoporin): colocalizes with, IEA | located in, ISO
- Ska3 (spindle and kinetochore associated complex subunit 3): is active in, IBA | located in, ISS; IEA; ISO
- Zwint (ZW10 interacting kinetochore protein): is active in, IBA | located in, IEA; ISS; ISO

Genes annotated directly: is active in, IBA (10):
H3f3al3 Plk3 H3f3bl2 Cenpwl1 Aurka Fbxw11 Plk2 Aurkc H3f3b H3f3a

Genes annotated directly: is active in, IBA | located in, IEA; ISO (10):
Cenpc, Pafah1b1, Mad2l1, Bub1, Cenpv, Nde1, Cenph, Bub1b, Ckap5, Sgo1

Genes annotated directly: located in, IEA; ISO (32):
- Cdt1 (chromatin licensing and DNA replication factor 1)
- Cenpe (centromere protein E)
- Cenpi (centromere protein I)
- Cenpt (centromere protein T)
- Chmp1a (charged multivesicular body protein 1A)
- Chmp3 (charged multivesicular body protein 3)
- Chmp5 (charged multivesicular body protein 5)
- Chmp6 (charged multivesicular body protein 6)
- Chmp7 (charged multivesicular body protein 7)
- Dsn1 (DSN1 component of MIS12 kinetochore complex)
- Fbxo28 (F-box protein 28)
- Kat2b (lysine acetyltransferase 2B)
- Kif18a (kinesin family member 18A)
- Knl1 (kinetochore scaffold 1)
- Lrwd1 (leucine-rich repeats and WD repeat domain containing 1)
- Meaf6 (MYST/Esa1-associated factor 6)
- Meikin (meiotic kinetochore factor)
- Mtbp (MDM2 binding protein)
- Nsl1 (NSL1 component of MIS12 kinetochore complex)
- Nuf2 (NUF2 component of NDC80 kinetochore complex)
- Phf2 (PHD finger protein 2)
- Psen1 (presenilin 1)
- Psen2 (presenilin 2)
- Rec8 (REC8 meiotic recombination protein)
- Sin3a (SIN3 transcription regulator family member A)
- Ska1 (spindle and kinetochore associated complex subunit 1)
- Spc24 (SPC24 component of NDC80 kinetochore complex)
- Sugt1 (SGT1 assembly cochaperone of MIS12 kinetochore complex)
- Trappc12 (trafficking protein particle complex subunit 12)
- Wapl (WAPL cohesin release factor)
- Zfp276 (zinc finger protein (C2H2 type) 276)
- Zwilch (zwilch kinetochore protein)

Genes annotated directly: located in, ISO (36):
- Itgb3bp (integrin subunit beta 3 binding protein)
- Chmp2b (charged multivesicular body protein 2B)
- Pinx1 (PIN2/TERF1 interacting, telomerase inhibitor 1)
- Tpr (translocated promoter region, nuclear basket protein)
- Kat8 (lysine acetyltransferase 8)
- Ska2 (spindle and kinetochore associated complex subunit 2)
- Hjurp (Holliday junction recognition protein)
- Nup37 (nucleoporin 37)
- Mis12 (MIS12 kinetochore complex component)
- Chmp1b (charged multivesicular body protein 1B)
- Cbx5 (chromobox 5)
- Sec13 (SEC13, nuclear pore and COPII component)
- Spag5 (sperm associated antigen 5)
- Ncapd3 (non-SMC condensin II complex, subunit D3)
- Chmp4b (charged multivesicular body protein 4B)
- Bub3 (BUB3 mitotic checkpoint protein)
- Nup160 (nucleoporin 160)
- Rangap1 (RAN GTPase activating protein 1)
- Nek2 (NIMA-related kinase 2)
- Ss18l1 (SS18L1 subunit of BAF chromatin remodeling complex)
- Mtcl1 (microtubule crosslinking factor 1)
- Pmf1 (polyamine-modulated factor 1)
- Cenpf (centromere protein F)
- Ahctf1 (AT hook containing transcription factor 1)
- Nup85 (nucleoporin 85)
- Chmp2a (charged multivesicular body protein 2A)
- Ube2m (ubiquitin-conjugating enzyme E2M)
- Nup43 (nucleoporin 43)
- Chmp4c (charged multivesicular body protein 4C)
- Tp53bp1 (tumor protein p53 binding protein 1)
- Hsf1 (heat shock transcription factor 1)
- Champ1 (chromosome alignment maintaining phosphoprotein 1)
- Zfp207 (zinc finger protein 207)
- Pbrm1 (polybromo 1)
- Anapc16 (anaphase promoting complex subunit 16)
- Ttk (Ttk protein kinase)

Genes annotated directly: is active in, IBA | located in, ISO (5):
Gpatch11 Incenp Ndel1 Sgo2 Spout1

Genes annotated directly: is active in, IBA | located in, ISS; ISO (5):
Birc5, Cenpw, Dctn1, Plk1, Tex14

Genes annotated directly: located in, ISS; ISO (10):
Ppp1r12a, Dync1i1, Apc, Kif2c, Smc1a, Kat5, Hnrnpu, Rassf2, Firrm, Prpf4b

Genes annotated directly: located in, ISS; IEA; ISO (5):
- Cdc20 (cell division cycle 20)
- Dynll1 (dynein light chain LC8-type 1)
- Spc25 (SPC25 component of NDC80 kinetochore complex)
- Xpo1 (exportin 1)
- Zw10 (zw10 kinetochore protein)

Shown not to apply (2):
- Cenpf : located in, ISO
- Tpr : located in, ISS; ISO

Further genes annotated to more specific terms (15):
- Ska2l1 (spindle and kinetochore associated complex subunit 2 like 1)
- Cenpl (centromere protein L)
- Bod1 (biorientation of chromosomes in cell division 1)
- Ccnb1 (cyclin B1)
- Cenpk (centromere protein K)
- Cenpu (centromere protein U)
- Cenpp (centromere protein P)
- Cenpm (centromere protein M)
- Kntc1 (kinetochore associated 1)
- Cenpq (centromere protein Q)
- Crebbp (CREB binding lysine acetyltransferase)
- Cenpn (centromere protein N)
- Spdl1 (spindle apparatus coiled-coil protein 1)
- Cenpx (centromere protein X)
- Orc2 (origin recognition complex, subunit 2)
